Organism: Homo sapiens
Source: DGIdb

Targets (4):
- TYK2 (tyrosine kinase 2): inhibitor; GuideToPharmacology
- JAK2 (Janus kinase 2): inhibitor; GuideToPharmacology
- JAK1 (Janus kinase 1): inhibitor; GuideToPharmacology
- JAK3 (Janus kinase 3): inhibitor; GuideToPharmacology

Compound: PF-06263276
